# MAPK10

Organism: Homo sapiens
Source: Harmonizome dataset PhosphoSitePlus Substrates of Kinases
Set type: kinase
Association: substrate-kinase associations from low-throughput or high-throughput phosphoproteomics data
Measurement: association by data aggregation

mitogen-activated protein kinase 10. The protein encoded by this gene is a member of the MAP kinase family. MAP kinases act as an integration point for multiple biochemical signals, and are involved in a wide variety of cellular processes such as proliferation, differentiation, transcription regulation and development. This protein is a neuronal-specific form of c-Jun N-terminal kinases (JNKs). Through its phosphorylation and nuclear localization, this kinase plays regulatory roles in the signaling pathways during neuronal apoptosis. Beta-arrestin 2, a receptor-regulated MAP kinase scaffold protein, is found to interact with, and stimulate the phosphorylation of this kinase by MAP kinase kinase 4 (MKK4). Cyclin-dependent kianse 5 can phosphorylate, and inhibit the activity of this kinase, which may be important in preventing neuronal apoptosis. Four alternatively spliced transcript variants encoding distinct isoforms have been reported. [provided by RefSeq, Jul 2008] (NCBI Entrez Gene Database, 5602)

Genes (14):
- JUN (Jun proto-oncogene, AP-1 transcription factor subunit)
- NFATC1 (nuclear factor of activated T cells 1)
- SHC1 (SHC adaptor protein 1)
- MYC (MYC proto-oncogene, bHLH transcription factor)
- STMN1 (stathmin 1)
- BCL2 (BCL2 apoptosis regulator)
- KIF5B (kinesin family member 5B)
- BCL2L11 (BCL2 like 11)
- ATN1 (atrophin 1)
- MAPK8IP3 (mitogen-activated protein kinase 8 interacting protein 3)
- APLP2 (amyloid beta precursor like protein 2)
- MCL1 (MCL1 apoptosis regulator, BCL2 family member)
- APP (amyloid beta precursor protein)
- CBX7 (chromobox 7)

Link: http://www.ncbi.nlm.nih.gov/gene/5602
